Disease: primary ciliary dyskinesia 3
Species: Drosophila melanogaster
Database: Alliance of Genome Resources disease annotations
Description: A primary ciliary dyskinesia that is characterized by autosomal recessive inheritance with outer dynein arm defect, ciliary akinesia and variable occurence of situs inversus and has material basis in homozygous or compound heterozygous mutation in the DNAH5 gene on chromosome 5p15.
Identifier: DOID:0110599
Synonyms: CILD3; DNAH5-RELATED CONDITION; primary ciliary dyskinesia 3, with or without situs inversus
Parent terms: is a primary ciliary dyskinesia
Evidence codes: IEA electronic annotation

Associated genes (2):
- kl-3 (male fertility factor kl3): implicated via orthology, IEA based on DNAH5 (Hsa), Dnah5 (Mmu)
- Dhc1 (Dynein heavy chain 1): implicated via orthology, IEA based on DNAH5 (Hsa), Dnah5 (Mmu)
